ATP5B
Homo sapiens, miEAA, NPInter precursor

microRNAs (3):
- hsa-mir-320a
- hsa-mir-194-2
- hsa-mir-206
